# phosphoglycerate mutase activity

Organism: Schizosaccharomyces pombe
Source: Gene Ontology annotations
Aspect: molecular function
Evidence codes: IBA biological aspect of ancestor; IDA direct assay; IEA electronic annotation; IGI genetic interaction; IMP mutant phenotype

Catalysis of the reaction: (2R)-2-phosphoglycerate = (2R)-3-phosphoglycerate.

Genes annotated directly (1):
- gpm1 (phosphoglycerate mutase Gpm1): enables, IDA PMID:2996957; IGI with SGD:S000001635 PMID:8765231; IMP PMID:8765231; IEA; 1 more

Identifier: GO:0004619
Synonyms: PGM
Parent terms: is a intramolecular phosphotransferase activity
